Compound: Synadenylic acid
Species: Homo sapiens
Database: DSigDB
Evidence: text mining of abstracts

Genes named with it (1):
- KSR1 (kinase suppressor of ras 1): PMID 23689712, 23731679, 24250784, 24498987, 19921457, 22218976
